Organism: Homo sapiens
Source: DSigDB
Evidence: Therapeutic Target Database

Inhibitor (5):
- CHRM1 (cholinergic receptor muscarinic 1)
- CHRM2 (cholinergic receptor muscarinic 2)
- CHRM3 (cholinergic receptor muscarinic 3)
- CHRM4 (cholinergic receptor muscarinic 4)
- CHRM5 (cholinergic receptor muscarinic 5)

Compound: CHEMBL167335
